glutamate biosynthesis II
Mus musculus, MouseCyc, ConsensusPathDB

Genes (2):
ENSMUSG00000108799, Glud1
